Set: MCCC1-AS1
Species: Homo sapiens
Database: Enrichr library lncHUB lncRNA Co-Expression
Set type: genes whose expression correlates most with the named gene across public RNA-seq samples
Resource: https://amp.pharm.mssm.edu/lnchub/

Genes (100):
- DCUN1D1 (defective in cullin neddylation 1 domain containing 1)
- MRPS22 (mitochondrial ribosomal protein S22)
- HAAO (3-hydroxyanthranilate 3,4-dioxygenase)
- ACAD9 (acyl-CoA dehydrogenase family member 9)
- KLHL24 (kelch like family member 24)
- POLDIP2 (DNA polymerase delta interacting protein 2)
- ETFB (electron transfer flavoprotein subunit beta)
- OXSM (3-oxoacyl-ACP synthase, mitochondrial)
- YEATS2 (YEATS domain containing 2)
- PCYT2 (phosphate cytidylyltransferase 2, ethanolamine)
- COQ3 (coenzyme Q3, methyltransferase)
- HGD (homogentisate 1,2-dioxygenase)
- ACBD4 (acyl-CoA binding domain containing 4)
- UGT1A7 (UDP glucuronosyltransferase family 1 member A7)
- BCAT2 (branched chain amino acid transaminase 2)
- ETFDH (electron transfer flavoprotein dehydrogenase)
- DHRS4L2 (dehydrogenase/reductase 4 like 2)
- ATP11B (ATPase phospholipid transporting 11B (putative))
- RWDD3 (RWD domain containing 3)
- MIX23 (mitochondrial matrix import factor 23)
- F11 (coagulation factor XI)
- NDUFB5 (NADH:ubiquinone oxidoreductase subunit B5)
- CLYBL (citramalyl-CoA lyase)
- NIPSNAP1 (nipsnap homolog 1)
- SELENOO (selenoprotein O)
- GCDH (glutaryl-CoA dehydrogenase)
- DDTL (D-dopachrome tautomerase like)
- MCEE (methylmalonyl-CoA epimerase)
- DCXR (dicarbonyl and L-xylulose reductase)
- AKR1C4 (aldo-keto reductase family 1 member C4)
- TMEM41A (transmembrane protein 41A)
- MRPL46 (mitochondrial ribosomal protein L46)
- HAO1 (hydroxyacid oxidase 1)
- DNAJC19 (DnaJ heat shock protein family (Hsp40) member C19)
- EIF2B5 (eukaryotic translation initiation factor 2B subunit epsilon)
- DECR1 (2,4-dienoyl-CoA reductase 1)
- B3GNT5 (UDP-GlcNAc:betaGal beta-1,3-N-acetylglucosaminyltransferase 5)
- ETFA (electron transfer flavoprotein subunit alpha)
- ECHDC2 (enoyl-CoA hydratase domain containing 2)
- ALG3 (ALG3 alpha-1,3- mannosyltransferase)
- NUDT7 (nudix hydrolase 7)
- DHODH (dihydroorotate dehydrogenase (quinone))
- LDHD (lactate dehydrogenase D)
- UGT1A4 (UDP glucuronosyltransferase family 1 member A4)
- ZNF639 (zinc finger protein 639)
- GPT (glutamic--pyruvic transaminase)
- PARL (presenilin associated rhomboid like)
- AMT (aminomethyltransferase)
- FAM162A (family with sequence similarity 162 member A)
- SPRYD4 (SPRY domain containing 4)
- PLIN5 (perilipin 5)
- NR1I3 (nuclear receptor subfamily 1 group I member 3)
- UGT1A1 (UDP glucuronosyltransferase family 1 member A1)
- SLC25A10 (solute carrier family 25 member 10)
- PCCB (propionyl-CoA carboxylase subunit beta)
- RIDA (reactive intermediate imine deaminase A)
- MCF2L2 (MCF.2 cell line derived transforming sequence-like 2)
- PXMP2 (peroxisomal membrane protein 2)
- UGT1A5 (UDP glucuronosyltransferase family 1 member A5)
- UGT1A3 (UDP glucuronosyltransferase family 1 member A3)
- LSG1 (large 60S subunit nuclear export GTPase 1)
- MIP (major intrinsic protein of lens fiber)
- ADI1 (acireductone dioxygenase 1)
- MMAB (metabolism of cobalamin associated B)
- HMGCL (3-hydroxy-3-methylglutaryl-CoA lyase)
- CDK3 (cyclin dependent kinase 3)
- DDT (D-dopachrome tautomerase)
- CYP4F3 (cytochrome P450 family 4 subfamily F member 3)
- MCCC1 (methylcrotonyl-CoA carboxylase subunit 1)
- UGT1A8 (UDP glucuronosyltransferase family 1 member A8)
- BPHL (biphenyl hydrolase like)
- DLEC1 (DLEC1 cilia and flagella associated protein)
- AMDHD1 (amidohydrolase domain containing 1)
- ECHS1 (enoyl-CoA hydratase, short chain 1)
- MST1 (macrophage stimulating 1)
- TLCD4-RWDD3 (TLCD4-RWDD3 readthrough)
- UGT1A6 (UDP glucuronosyltransferase family 1 member A6)
- TACO1 (translational activator of cytochrome c oxidase I)
- BDH1 (3-hydroxybutyrate dehydrogenase 1)
- ST20-MTHFS (ST20-MTHFS readthrough)
- ABCC6 (ATP binding cassette subfamily C member 6)
- SIRT5 (sirtuin 5)
- FAHD2A (fumarylacetoacetate hydrolase domain containing 2A)
- MRPL47 (mitochondrial ribosomal protein L47)
- ADHFE1 (alcohol dehydrogenase iron containing 1)
- ACAA1 (acetyl-CoA acyltransferase 1)
- MAIP1 (matrix AAA peptidase interacting protein 1)
- UGT1A10 (UDP glucuronosyltransferase family 1 member A10)
- RBP4 (retinol binding protein 4)
- NIT2 (nitrilase family member 2)
- AFMID (arylformamidase)
- MTHFS (methenyltetrahydrofolate synthetase)
- DNAJB11 (DnaJ heat shock protein family (Hsp40) member B11)
- UGT1A9 (UDP glucuronosyltransferase family 1 member A9)
- NSUN6 (NOP2/Sun RNA methyltransferase 6)
- POLR2H (RNA polymerase II, I and III subunit H)
- HINT2 (histidine triad nucleotide binding protein 2)
- MTARC2 (mitochondrial amidoxime reducing component 2)
- TEN1-CDK3 (TEN1-CDK3 readthrough (NMD candidate))
- ABCC5 (ATP binding cassette subfamily C member 5)
